# PMC3553066-2043-9113-2-22-S6.xlsx-mCOPA-Tomlins2007-down-Gene Symbol

Organism: Homo sapiens
Source: Enrichr library Rummagene signatures
Set type: gene sets mined from supplementary tables of open-access papers
Resource: https://rummagene.com/

Labelled down (192):
SLC12A4, SLC40A1, B3GLCT, KIAA1217, ZNF569, NTRK2, ZNF532, RAB4B, APOBEC3G, RNF128, ENG, PARP6, UBE2J1, APOBEC3D, SETD7, TRAFD1, VPS9D1, XBP1, USP10, APOBEC3F, ERP29, NUP133, MBNL2, MKLN1, AQP3,
ITGB4, PIGN, H2AZ2, ZBTB40, MAP1LC3B, TM2D2, SON, MSL1, ATP6V0A1, SLMAP, OS9, AMOT, WDR41, CLIP4, SLC16A5, CD47, LIMK2, SF3B1, TNFSF10, SORBS3, PRKCZ, TMEM254, GRIPAP1, SGPL1, SHC1,
PAK1, AP1G1, DPYD, USP40, CDC14B, TEX264, EPB41L4A, NUDT11, MCTP2, PGAP3, ERBB2, ATG4A, TMEM268, NXF1, USP32, IREB2, SLC15A2, LIPC, ERGIC3, SLC25A37, KDELR2, PTGER3, PLCB4, URB1, CD99,
PAM16, ZNF827, LGALS3BP, SNUPN, GLG1, MTMR10, JMJD4, PPP1R12B, TBCEL, CCDC149, DDX5, COL11A2, CTSZ, DNAJC4, SERTAD4, FAF2, APOBEC3H, SIRT3, ME1, FLNB, RETSAT, CDK6, BDH2, SUMF2, CDK20,
CDC14C, CARF, ACSS3, NFYB, PAPSS1, MITF, EDEM1, MAP1LC3B2, FZR1, CACNA1E, IL33R, RBBP8, CD1D, RAB27A, SEMA4A, ZNF395, ERLIN2, B2M, NSUN7, OSGIN1, RIPK1, TGOLN2, EMP2, METTL9, GPX3,
MAPRE1, LAT, APOBEC3B, PDE12, METAP1, EXOC6, SYT4, PDLIM5, TM9SF3, ARIH1, HADHA, ACSF2, GALT, SMAD4, MVK, THSD4, MYCBP, BIRC2, RC3H2, PCYOX1, PALS1, ACP5, ELP4, PAFAH1B1, TCF25,
SERPINB9, RNF213, U2AF1, SLC35E1, CPNE4, TRIM38, SLC16A2, NUDT10, MEIS2, CHD3, DAZAP2, TMEM50A, PRPF8, GBE1, LGALSL, PDCD4, AGAP3, RBM47, HSD3B1, USP6, SLC35A1, LSAMP, RSU1, SFXN3, HEXB,
MINK1, HK1, FGA, CDKL3, FAM177A1, PRDX1, SPTAN1, UBE2M, PITPNA, SNRNP70, TP63, CDIP1, ATG13, UBN2, PAIP2, HSD3B2, GABARAP

Study: PMC3553066
